Ethinyl Estradiol
Homo sapiens, Harmonizome dataset CTD Gene-Chemical Interactions

Link: http://ctdbase.org/detail.go?type=chem&acc=D004997
Set type: chemical
Association: gene-chemical associations by manual literature curation
Measurement: association by literature curation

Genes (150):
ABCB1, ABCB11, ABCC2, ABCC3, ABCC4, AFP, AGER, AGT, AHR, ALPL, APOB, AQP8, AR, ATF3, ATP6V1B2, BCL2, BGLAP, C4BPB, CAT, CCL2, CCL5, CCR1, CCR5, CD4, CEBPA,
CHRNA3, CHRNA4, CHRNB2, CHRNB4, CP, CRP, CXCL10, CXCL12, CXCR3, CYP17A1, CYP1A1, CYP1A2, CYP2B6, CYP2C19, CYP2C8, CYP2C9, CYP3A4, CYP3A5, CYP7A1, EGF, EGFR, ENTPD2, ESR1, ESR2, F10,
F2, F5, F7, F8, FABP1, FGA, FGB, FGG, FN1, FOSL1, FSHB, GAS6, GCLM, GGT1, GH1, GJA1, HMBS, HMGCR, HMOX1, HNF1A, HRG, IFNG, IGF1, IGF2, IGF2R,
IGFALS, IGFBP2, IGFBP3, IGFBP4, IL10, IL1A, IL1B, IL2, IL4, IL6, IL6R, JUN, KLK2, KLK3, LDLR, LEP, LHB, LTF, MAPK1, MDM2, MMP12, MMP2, MMP3, MMP8, MMP9,
NCOA1, NR1I2, NR1I3, NRIP1, OXTR, PCNA, PGR, PLAT, PLG, PON1, PRL, PROC, PROS1, RDX, REN, S100G, SCARB1, SCARB2, SERPINA5, SERPINA6, SERPINA7, SERPINC1, SERPINE1, SHBG, SLC10A1,
SLC22A1, SLC22A2, SP1, STAR, SULT1A1, SULT1A3, SULT1E1, SULT2A1, TFPI, TFRC, TGFB1, THBD, TNF, TRA2B, TRPV5, TRPV6, UGT1A1, UGT1A7, UGT1A8, UGT2B7, UROD, VCAM1, VDR, VEGFA, VWF
